microRNA set: dorsal root ganglion development (GO:1990791)
Species: Homo sapiens
Database: miEAA, GO Annotations indirect mature

microRNAs (27):
hsa-miR-505-3p hsa-miR-3129-5p hsa-miR-214-3p hsa-miR-500a-5p hsa-miR-200c-3p hsa-miR-651-3p hsa-miR-30a-5p hsa-miR-323a-3p hsa-miR-3929 hsa-miR-16-5p hsa-miR-4478 hsa-miR-23a-3p hsa-miR-6806-5p hsa-miR-92a-3p hsa-miR-222-5p hsa-miR-93-3p hsa-miR-340-5p hsa-miR-6762-3p hsa-miR-4496 hsa-miR-5088-3p hsa-miR-199b-3p hsa-miR-199a-3p hsa-miR-4477b hsa-miR-488-3p hsa-miR-335-5p
hsa-miR-936 hsa-miR-193b-3p
